Organism: Homo sapiens
Source: SignatureDB (Staudt laboratory)

Genes (55):
AFF3, PALM2AKAP2, BANK1, BCL11A, BLK, BLNK, RUBCNL, CD19, CD200, CD22, CD72, CD79A, CD79B, CDCA7L, COBLL1, CXCR5, CYB561A3, EBF1, NIBAN3, FCER2, FCGR2B, FCRL1, FCRL2, FCRLA, GGA2, GNG7, HLA-DOA, HLA-DOB, IGHG1, FAM30A, LCN10, LOC100505564, LOC283663, MS4A1, MYC, OSBPL10, P2RX5, PKIG, PLEKHG1, PLPP5, RALGPS2, RNGTT, SMC6, SNX22, SP140, SPIB, STAP1, STRBP, TCF4, TCL1A, TLE1, TPD52, TSPAN13, VPREB3, ZDHHC23

Gene list: BLOOD MODULE 1 3 B CELLS
